Curated Gene Ontology annotations of one organism
Evidence codes: ISS sequence or structural similarity

mitochondrial inner membrane (cellular component, GO:0005743)
- MT-CYB (Cytochrome b): located in, ISS

Organism: Ametrida centurio
